Organism: Homo sapiens
Source: Enrichr library BioPlex 2017
Set type: proteins that physically interact with the named protein or belong to its complex
Resource: http://bioplex.hms.harvard.edu/

Genes (14):
GGPS1, DCAF17, STXBP2, BTBD1, CDR2, RBM26, UBR1, THNSL1, GRPEL1, TRIM9, DCAF5, ISCA1, DHPS, CEP72

Gene list: SPATA24
